formate-tetrahydrofolate ligase activity
Xenopus tropicalis, Gene Ontology annotations

Catalysis of the reaction: ATP + formate + tetrahydrofolate = ADP + phosphate + 10-formyltetrahydrofolate.

Identifier: GO:0004329
Synonyms: 10-formyl-THF synthetase activity
Parent terms: is a ligase activity, forming carbon-nitrogen bonds
Aspect: molecular function
Evidence codes: IBA biological aspect of ancestor; IEA electronic annotation

Genes annotated directly (2):
- mthfd1 (methylenetetrahydrofolate dehydrogenase (NADP+ dependent) 1, methenyltetrahydrofolate cyclohydrolase, formyltetrahydrofolate synthetase): enables, IEA
- mthfd1l (methylenetetrahydrofolate dehydrogenase (NADP+ dependent) 1 like): enables, IEA; IBA
